Organism: Homo sapiens
Source: Harmonizome dataset GeneRIF Biological Term Annotations
Set type: biological term
Association: gene-biological term associations from literature-supported statements describing functions of genes
Measurement: association by literature curation

Genes (698):
ABCA2, ABCA8, ABCB1, ABCB9, ABCC2, ABCC3, ABCC5, ABCG1, ABCG2, ACE, ACE2, ACHE, ACTN4, ADAM17, ADAM19, ADAMTS17, ADAMTSL4, ADIPOQ, ADORA2A, ADRB2, AFP, AGK, AGO2, AIP, AKT1,
AKT2, ALB, ALCAM, ALDH1A1, ALDH1A3, ALOX15B, ALPL, AMPD1, ANGPT1, ANKRD26, ANPEP, AP2S1, AP3B2, APCS, APLN, APOA1, APOE, APP, AQP1, AQP3, AQP5, AR, ARHGAP31, ATM, ATP1A1,
ATP2B1, ATP2B2, ATP2B3, ATP2B4, ATP5PO, ATP7A, ATRN, ATXN3, AVPR2, AXIN2, AXL, B2M, BANF1, BCL2L15, BDNF, BECN1, BFSP2, BLM, BMPR2, BRCA1, BRMS1, BTK, C4B, CA4, CA9,
CACNA1A, CACNA1H, CALML6, CALY, CAMK2A, CAMK2B, CASP1, CASP3, CASR, CAV1, CCHCR1, CCK, CCL2, CCR1, CCR5, CD160, CD2, CD274, CD28, CD34, CD44, CD5, CD55, CD69, CD70,
CDC73, CDCP1, CDH1, CDK5R1, CDK6, CDKN1A, CDKN1B, CEACAM5, CES2, CETN2, CFH, CFTR, CGB3, CHRM2, CHRM3, CNGA1, CNR2, COL1A1, COL3A1, COL7A1, COMT, COQ8B, CORO1A, COX18, CPSF4,
CRHBP, CRP, CRYAB, CRYGD, CRYGS, CSNK2A1, CSNK2B, CTAG2, CTSC, CXCL10, CXCL8, CXCR3, CXCR4, CYB5A, CYP11A1, CYP17A1, CYP19A1, CYP1A1, CYP1A2, CYP1B1, CYP2B6, CYP2D6, CYP2U1, CYP4V2, DAZL,
DCC, DCX, DDX21, DEFA1, DEFA3, DEFB103B, DHCR24, DIAPH1, DISC1, DKC1, DLD, DLK1, DLST, DMD, DNMT3A, DRD3, DSCAM, DSPP, DYSF, EDA, EDAR, EDARADD, EDN1, EEF1A1, EGFR,
EGLN1, EIF2AK3, ELAVL1, ELF4, ELN, ELP5, ENG, EP300, EPAS1, EPO, EPOR, ERBB2, ERG, ERVW-1, ERVW-2, ESR1, ESR2, ETV6, EXT2, EYA1, F2, F3, F5, F8, F9,
FABP7, FBN1, FDX2, FGA, FGF2, FGF23, FGF8, FGFR1, FGFR3, FHIT, FHL1, FKBP10, FKTN, FLCN, FLG, FLNA, FLT1, FMR1, FN1, FOLR2, FOXL2, FOXO1, FSHB, FTO, G6PD,
GABRA1, GAD2, GADD45B, GATA3, GCG, GCK, GCKR, GCM2, GDF5, GFER, GFM2, GH1, GHRH, GHRHR, GHRL, GHSR, GJA1, GJB1, GJB2, GLI2, GLI3, GLIPR1, GLRA1, GM2A, GNA11,
GNAS, GNB2, GNB5, GNGT2, GNL3, GNRH1, GNRHR, GP1BA, GP1BB, GP9, GPR180, GRIN1, GRIN3A, GRK2, GRN, GSN, GSTM1, GSTP1, GSTT1, GUCA1A, GZMB, HAS1, HAS2, HAS3, HAVCR2,
HBA2, HBB, HBE1, HBP1, HCRTR1, HESX1, HIF1A, HLA-A, HLA-B, HLA-DRB1, HLA-G, HMGA1, HMGA2, HMGB2, HMGN2, HNF1A, HNF1B, HNRNPC, HOMEZ, HOXA1, HOXA13, HPGD, HPS1, HPS4, HSP90B1,
HSPA4, HSPA5, HSPB1, HSPD1, HTR1A, HTR2B, HTR2C, HTT, IAPP, ICAM1, IDO1, IFNB1, IFNG, IFRD1, IGF1, IGF1R, IGF2BP1, IGFBP3, IGH, IGK, IGL, IGLC1, IL10, IL12B, IL13RA2,
IL1B, IL1RN, IL2, IL23A, IL2RA, IL2RB, IL33, IL4, IL6, IL7R, ILF3, IMPDH1, ING3, INS, IQGAP1, IRF6, ISG15, ITGA4, ITGAV, ITGB1, ITGB2, ITGB3, ITPR2, JAK2, KCNA1,
KCNA3, KCNA5, KCNMA1, KIF21A, KIFBP, KIR2DL1, KIR2DL4, KIR3DL1, KISS1R, KIT, KLRK1, KRAS, KRT1, LAIR1, LALBA, LDHA, LEMD3, LEPR, LGMN, LHCGR, LHX4, LMNA, LOC100128226, LPA, LPL,
LRG1, LRPAP1, LTBP2, LYPD6, MAGEA3, MAGEC2, MAK, MAMLD1, MAP2K3, MAP2K7, MAPK14, MAPT, MAT1A, MB, MDM2, MEN1, MEOX1, MET, MIR1-1, MIR133A1, MIR133B, MIR150, MIR184, MIR206, MIR451A,
MMP2, MMP3, MMP9, MOG, MPL, MPV17, MSH6, MSX1, MT-CO2, MT-CO3, MT-ND5, MT-TI, MT-TK, MT-TL1, MT1A, MTHFD1L, MTHFR, MUC2, MUC5AC, MYBPC3, MYD88, MYH7, MYH9, MYL11, MYLIP,
MYOC, NAT1, NAT2, NBN, NCR2, NCR3, NDUFS1, NDUFS2, NDUFS4, NEU1, NEUROG3, NEWENTRY, NFE2L2, NGDN, NGFR, NKX2-5, NKX2-6, NKX2-8, NMS, NOD2, NOS1, NOS2, NOS3, NOTCH1, NOX5,
NPM1, NTSR1, NUCB2, OGDH, OGG1, OLIG1, OLIG2, OPA1, OPA3, OSM, OSR1, OTX2, P2RX2, P2RY12, PABPN1L, PAEP, PAFAH1B1, PARK7, PARP1, PATZ1, PAX2, PAX3, PAX6, PAX7, PAX9,
PCBP2, PCCB, PCMT1, PCSK9, PDCD1LG2, PDCD6IP, PDE8B, PDLIM7, PDX1, PEPD, PET100, PF4, PGR, PID1, PIK3C2A, PIK3CG, PITX1, PITX3, PJVK, PLA2G7, PLAAT4, PLAGL1, PLAT, PLAUR, PLXND1,
POLB, POLD4, POLG, POR, POU2F1, PPBPP1, PPM1K, PRDM1, PRKCA, PRKCG, PRKCSH, PRKN, PRNP, PROK2, PROKR2, PROM1, PROP1, PROZ, PRPF31, PRRX1, PSTPIP1, PTCH1, PTF1A, PTGS1, PTGS2,
PTH1R, PTN, PTPN11, PTPN22, RAB9A, RAC1, RAD9A, RAPGEF2, RB1, RBBP6, RBP4, RCC2, RELA, RELN, RET, RETN, RHO, RHOA, RHOBTB2, RICTOR, RIGI, RILP, RNF2, ROBO2, RP1,
RP2, RPGR, RPS13, RTRAF, RUNDC3B, RUNX1, RUNX1T1, RYR2, S100A12, SAMHD1, SARAF, SCN1A, SCN5A, SCUBE1, SCUBE2, SDHA, SDHB, SELP, SERPINA12, SERPINA7, SERPINE1, SFXN4, SHH, SHOX, SIRT3,
SLC1A2, SLC1A3, SLC22A2, SLC22A9, SLC26A4, SLC2A1, SLC35B4, SLC36A3, SLC38A8, SLC40A1, SLC45A3, SLC4A4, SLC6A3, SLC8A1, SLC9A1, SLCO1B3, SLCO1C1, SLCO2A1, SLCO2B1, SMARCA4, SMG1, SNCA, SOD1, SOD2, SOX10,
SOX17, SOX9, SP1, SPAST, SPG11, SPHK1, SPI1, SPINK1, SPN, SPP1, SREBF1, ST3GAL3, STAU1, STRA6, STS, SUOX, SYK, SYNGAP1, TAP1, TARDBP, TAS2R1, TAS2R38, TBC1D8, TBX1, TBX19,
TBX5, TEK, TERT, TF, TFAP2A, TFAP2B, TGFB1, TGFBR1, TGIF1, TIA1, TLR2, TLR4, TLR6, TMEM126A, TMEM70, TMPRSS2, TMSB4X, TNF, TNFRSF11B, TNFRSF1A, TNFRSF8, TNFSF10, TNFSF15, TOP2A, TOP2B,
TP53, TP63, TPCN2, TPM1, TPSAB1, TRD, TREM1, TRG, TRH, TRIB3, TRPC6, TRPM4, TRPV1, TRPV5, TRPV6, TSHB, TSHR, TTR, TUBA1A, TUBB4A, TUFM, TUSC2, TWIST2, UBE2E1, UGT1A,
UNC93B1, VAV1, VCAM1, VCAN, VDR, VEGFA, VHL, VIM, VSX2, VWF, WAPL, WAS, WNT10A, WNT3A, WT1, WTAP, XDH, XPO1, XRCC5, YAP1, YBX1, ZFHX4, ZIC3

Gene set: isolated
